Phenotype: shiny skin
Species: Mus musculus
Database: Mouse Genome Informatics, Mammalian Phenotype annotations of single-gene genotypes
Description: skin with a glossy or glistening appearance
Identifier: MP:0001196
Parent terms: is a abnormal skin appearance
Child terms with annotated genes: oily skin (2)

Genes whose perturbation gives this phenotype (23):
- Abca12 (ATP-binding cassette, sub-family A member 12): Abca12<tm1Shzu>/Abca12<tm1Shzu> PMID:18632686; Abca12<smsk>/Abca12<smsk> PMID:27551807
- Alox12b (arachidonate 12-lipoxygenase, 12R type): Alox12b<mmy>/Alox12b<mmy> PMID:17429434; Alox12b<tm1.1Krie>/Alox12b<tm1.1Krie> PMID:17403930
- Casp14 (caspase 14): Casp14<tm1Wdec>/Casp14<tm1Wdec> PMID:17515931
- Chuk (conserved helix-loop-helix ubiquitous kinase): Chuk<tm1Aki>/Chuk<tm1Aki> PMID:10195895; Chuk<tm1Ver>/Chuk<tm1Ver> PMID:10346820
- Ctsl (cathepsin L): Ctsl<tm1Cptr>/Ctsl<tm1Cptr> PMID:11023992
- Cyp4f39 (cytochrome P450, family 4, subfamily f, polypeptide 39): Cyp4f39<em1Akih>/Cyp4f39<em1Akih> PMID:31356814
- Dgat2 (diacylglycerol O-acyltransferase 2): Dgat2<tm1Far>/Dgat2<tm1Far> PMID:14668353
- Elovl1 (ELOVL fatty acid elongase 1): Elovl1<tm1.1Akih>/Elovl1<tm1.1Akih> PMID:23689133
- Elovl4 (ELOVL fatty acid elongase 4): Elovl4<tm1Kzh>/Elovl4<tm1Kzh> PMID:17304340; Elovl4<tm2Kzh>/Elovl4<tm2Kzh> PMID:17304340
- Flg (filaggrin): Flg<tm1Amag>/Flg<tm1Amag> PMID:22409988
- Fst (follistatin): Fst<tm1Zuk>/Fst<tm1Zuk> PMID:7885475
- Hr (Hr, lysine demethylase and nuclear receptor corepressor): Hr<N>/Hr<+> PMID:6863894
- Irf6 (interferon regulatory factor 6): Irf6<tm1Mjd>/Irf6<tm1Mjd> PMID:17041603; Irf6<Gt(OST398253)Lex>/Irf6<Gt(OST398253)Lex> PMID:17041601
- Nipal4 (NIPA-like domain containing 4): Nipal4<tm1Akih>/Nipal4<tm1Akih> PMID:29174370
- oed (edematous): oed/oed PMID:173621
- Pnpla1 (patatin-like phospholipase domain containing 1): Pnpla1<tm1.1Fpwr>/Pnpla1<tm1.1Fpwr> PMID:27751867; Pnpla1<tm1Murm>/Pnpla1<tm1Murm> PMID:28248300; Pnpla1<tm1a(KOMP)Wtsi>/Pnpla1<tm1a(KOMP)Wtsi> PMID:28369476
- Ptges3 (prostaglandin E synthase 3): Ptges3<Gt(RST271)Byg>/Ptges3<Gt(RST271)Byg> PMID:17000766; Ptges3<Gt(W069F07)Wrst>/Ptges3<Gt(W069F07)Wrst> PMID:17000766
- Rarg (retinoic acid receptor, gamma): Rarg<tm1Ipc>/Rarg<tm1Ipc> PMID:16751185
- Sfn (stratifin): Sfn<Er>/Sfn<Er> PMID:479550; Sfn<Er>/Sfn<Er> PMID:16239341
- Slc27a4 (solute carrier family 27 (fatty acid transporter), member 4): Slc27a4<wrfr>/Slc27a4<wrfr> PMID:12697906; Slc27a4<pskn>/Slc27a4<pskn> PMID:23226340
- St14 (suppression of tumorigenicity 14 (colon carcinoma)): St14<tm1Bug>/St14<tm1Bug> PMID:12032844
- Trp63 (transformation related protein 63): Trp63<tm2Brd>/Trp63<tm2Brd> PMID:10227293; Trp63<tm1Brd>/Trp63<tm1Brd> PMID:10227293
- Zfp750 (zinc finger protein 750): Zfp750<tm1b(EUCOMM)Wtsi>/Zfp750<tm1b(EUCOMM)Wtsi> PMID:37115925

Further genes annotated to more specific terms (2):
Cyp7a1, Hsd3b7
